# GOBP_NEGATIVE_REGULATION_OF_LEUKOCYTE_CELL_CELL_ADHESION

Organism: Homo sapiens
Source: MSigDB 2026.2.Hs, GO biological process

negative regulation of leukocyte cell-cell adhesion

Members (141):
ADTRP, AKT1, ANXA1, ARG1, ARG2, ASCL2, ASS1, BMP4, BTLA, BTN2A2, CBFB, CBL, CBLB, CCL21, CCL25, CCL28, CD274, CD300A, CD69, CDKN2A, CEBPB, CR1, CRTAM, CSK, CTLA4,
CTSG, CXCL12, DAPL1, DLG5, DUSP3, FGL1, FOXJ1, FOXP3, FYN, GLI3, GLMN, GNRH1, GPNMB, HAVCR2, HFE, HLA-DRB1, HLA-E, HLA-G, HMGB1, IFNA2, IFNB1, IFNL1, IHH, IL10, IL2,
IL4I1, ILDR2, IRF1, JAK3, KLF4, LAG3, LAPTM5, LAX1, LGALS1, LGALS3, LGALS9, LGALS9B, LGALS9C, LILRB1, LILRB2, LILRB4, LOXL3, MDK, MIA3, MIR125A, MIR141, MIR146A, MIR181C, MIR21, MIR221,
MIR222, MIR27A, MIR30B, MIR31, MIRLET7E, MIRLET7G, PAG1, PDCD1, PDCD1LG2, PLA2G2A, PLA2G2D, PLA2G2F, PLA2G5, PPARA, PRKAR1A, PRNP, PSMA1, PSMA2, PSMA3, PSMA4, PSMA5, PSMA6, PSMA7, PSMB1, PSMB10,
PSMB2, PSMB3, PSMB4, PSMB8, PSMB9, PTPN11, PTPN2, PTPN22, RAG2, RC3H1, RC3H2, RIPOR2, RUNX1, RUNX3, SCRIB, SDC4, SLC4A2, SMAD7, SOCS1, SOCS5, SPN, STAT5A, TARM1, TBX21, TIGIT,
TIPE2, TMEM131L, TNFRSF14, TNFRSF21, TNFSF18, TNFSF4, TWSG1, UFL1, VSIG4, VSIR, VTCN1, WNK1, XCL1, ZBTB7B, ZC3H12A, ZC3H8

Exact source: GO:1903038
